GO term: sister chromatid cohesion
Species: Danio rerio
Database: Gene Ontology annotations
Description: The cell cycle process in which the sister chromatids of a replicated chromosome become tethered to each other.
Identifier: GO:0007062
Synonyms: cohesion-mediated DNA tethering
Parent terms: is a cell cycle process; is a chromosome organization
Child terms with annotated genes: mitotic sister chromatid cohesion (12); establishment of sister chromatid cohesion (4); maintenance of sister chromatid cohesion (1); meiotic sister chromatid cohesion (5); centromeric sister chromatid cohesion (5)
Aspect: biological process
Evidence codes: IBA biological aspect of ancestor; IEA electronic annotation; IMP mutant phenotype; ISS sequence or structural similarity

Genes annotated directly (5):
- esco2 (establishment of sister chromatid cohesion N-acetyltransferase 2): acts upstream of or within, IMP PMID:26044958
- smc1a (structural maintenance of chromosomes 1A): involved in, IEA; IBA
- rad21b (RAD21 cohesin complex component b): involved in, IEA; IBA
- rad21a (RAD21 cohesin complex component a): involved in, IEA; IBA
- mcmbp (minichromosome maintenance complex binding protein): involved in, ISS

Genes annotated directly: involved in, IEA (4):
- rec8b (REC8 meiotic cohesin complex component b)
- smc1b (structural maintenance of chromosomes 1B)
- stag1b (STAG1 cohesin complex component b)
- stag3 (STAG3 cohesin complex component)

Genes annotated directly: involved in, IBA; IEA (4):
- si:ch211-269e2.1 (si:ch211-269e2.1)
- stag1a (STAG1 cohesin complex component a)
- stag2a (STAG2 cohesin complex component a)
- stag2b (STAG2 cohesin complex component b)

Further genes annotated to more specific terms (15):
- bub1 (BUB1 mitotic checkpoint serine/threonine kinase)
- bub1ba (BUB1 mitotic checkpoint serine/threonine kinase Ba)
- cdca5 (cell division cycle associated 5)
- ddx11 (DEAD/H-box helicase 11)
- dscc1 (DNA replication and sister chromatid cohesion 1)
- esco1 (establishment of sister chromatid cohesion N-acetyltransferase 1)
- hormad1 (HORMA domain containing 1)
- mau2 (MAU2 sister chromatid cohesion factor)
- naa50 (N-alpha-acetyltransferase 50, NatE catalytic subunit)
- nipbla (NIPBL cohesin loading factor a)
- nipblb (NIPBL cohesin loading factor b)
- pds5a (PDS5 cohesin associated factor A)
- pds5b (PDS5 cohesin associated factor B)
- ppp2r1ba (protein phosphatase 2, regulatory subunit A, beta a)
- sgo2 (shugoshin 2)
